Relations of Homo sapiens CACFD1 in curated interaction databases, through Pathway Commons

CACFD1 interacts with ATF2 (BIND) [PMID 15546613]; ATXN1 (HPRD) [PMID 16713569]; CREB3 (IntAct/BioGRID) [PMID 21516116, 31515488]; CZIB (BioGRID) [PMID 33961781]; E2F1 (BIND) [PMID 11799067]; E2F4 (BIND) [PMID 11799067, 15525513, 15782160]; GPD2 (BioGRID) [PMID 33961781]; GPX4 (BioGRID) [PMID 33961781]; HSFX1 (IntAct/BioGRID) [PMID 32296183]; HSFX2 (IntAct/BioGRID) [PMID 32296183]; JUN (BIND) [PMID 15546613]; LDAF1 (IntAct/BioGRID) [PMID 21516116, 25416956]; MARCHF5 (BioGRID) [PMID 33961781]; MECP2 (BIND) [PMID 14633992]; MTERF3 (IntAct/BioGRID) [PMID 32296183]; NCOR1 (BIND) [PMID 15729358]; NCOR2 (BIND) [PMID 15729358]; NDRG4 (IntAct/BioGRID) [PMID 32296183]; ORC4 (BioGRID) [PMID 33961781]; PIAS2 (BIND) [PMID 15580267]; PITPNC1 (IntAct/BioGRID) [PMID 32296183]; PNKP (IntAct/BioGRID) [PMID 32296183]; POLR2A (BIND) [PMID 15899964]; RBFA (IntAct/BioGRID) [PMID 32296183]; RBL2 (BIND) [PMID 15525513].
CACFD1 interacts with REEP5 (BioGRID) [PMID 33961781]; SEC63 (BioGRID) [PMID 33961781]; SH3GLB1 (IntAct/BioGRID) [PMID 32296183]; TAF1 (BIND) [PMID 15899964]; TM9SF3 (BioGRID) [PMID 33961781]; TOP3B (BioGRID) [PMID 35748872].